SM1-71
Homo sapiens, Probes & Drugs

Targets (8):
- FGFR1 (fibroblast growth factor receptor 1): biochemical pActivity 7.27
- MAP2K1 (mitogen-activated protein kinase kinase 1): covalent; biochemical pActivity 6.85
- MAP3K7 (mitogen-activated protein kinase kinase kinase 7): inhibitor; covalent; biochemical pActivity 7.3
- MAPK1 (mitogen-activated protein kinase 1): inhibitor; covalent; biochemical pActivity 5.96
- MAPK3 (mitogen-activated protein kinase 3): inhibitor; covalent
- NR2C2 (nuclear receptor subfamily 2 group C member 2): covalent; biochemical pActivity 7.3
- SRC (SRC proto-oncogene, non-receptor tyrosine kinase): inhibitor; covalent; biochemical pActivity 8.4
- YES1 (YES proto-oncogene 1, Src family tyrosine kinase): biochemical pActivity 8.26
